budding pattern: abnormal (glucitol)
Saccharomyces cerevisiae S288C, Saccharomyces Genome Database phenotype annotations

Parent terms: is a budding pattern: abnormal

Genes whose perturbation gives this phenotype (2):
- PBS2 (mitogen-activated protein kinase kinase PBS2): null, classical genetics, YEPD, during the recovery phase the null mutant initiates a new bud rather than resuming growth of the pri PMID:7941729; null, homozygous diploid, YEPD, during the recovery phase the diploid null mutant shows a more random budding pattern rather than sh PMID:7941729
- HOG1 (mitogen-activated protein kinase HOG1): null, classical genetics, YEPD, during the recovery phase the null mutant initiates a new bud rather than resuming growth of the pri PMID:7941729; null, homozygous diploid, YEPD, during the recovery phase the diploid null mutant shows a more random budding pattern rather than sh PMID:7941729
